GO term: multivesicular body
Species: Dictyostelium discoideum
Database: Gene Ontology annotations
Description: A type of endosome in which regions of the limiting endosomal membrane invaginate to form internal vesicles; membrane proteins that enter the internal vesicles are sequestered from the cytoplasm.
Identifier: GO:0005771
Synonyms: multivesicular endosome; MVB; MVE
Parent terms: is a late endosome
Aspect: cellular component
Evidence codes: IBA biological aspect of ancestor; IDA direct assay

Genes annotated directly (1):
- acaA (adenylate cyclase): located in, IDA PMID:19047467

Genes annotated directly: is active in, IBA (8):
vps32, vps2A, vta1, vps20, vps46, vps24, vps60, vps2B
